Relations of Homo sapiens ZNF571 in MSigDB transcription factor motif sets, through Pathway Commons

ZNF571 has its expression controlled by STAT1.